Kinase: TEC (tec protein tyrosine kinase)
Organism: Homo sapiens
Source: KEA3, HIPPIE library
Content: binding partners from HIPPIE

Interacting proteins (47):
- PIP5K1A (phosphatidylinositol-4-phosphate 5-kinase type 1 alpha)
- H1-0 (H1.0 linker histone)
- SOCS1 (suppressor of cytokine signaling 1)
- MET (MET proto-oncogene, receptor tyrosine kinase)
- TEC (tec protein tyrosine kinase)
- PTPRO (protein tyrosine phosphatase receptor type O)
- RPE (ribulose-5-phosphate-3-epimerase)
- PTPRC (protein tyrosine phosphatase receptor type C)
- PRLR (prolactin receptor)
- PTPN12 (protein tyrosine phosphatase non-receptor type 12)
- GAB1 (GRB2 associated binding protein 1)
- FBXO7 (F-box protein 7)
- STAP1 (signal transducing adaptor family member 1)
- IKBKG (inhibitor of nuclear factor kappa B kinase regulatory subunit gamma)
- PIK3R3 (phosphoinositide-3-kinase regulatory subunit 3)
- SORT1 (sortilin 1)
- VAV1 (vav guanine nucleotide exchange factor 1)
- KIT (KIT proto-oncogene, receptor tyrosine kinase)
- PLCG1 (phospholipase C gamma 1)
- DOK1 (docking protein 1)
- PLCG2 (phospholipase C gamma 2)
- ASAP1 (ArfGAP with SH3 domain, ankyrin repeat and PH domain 1)
- ARHGEF12 (Rho guanine nucleotide exchange factor 12)
- GRB2 (growth factor receptor bound protein 2)
- PTPRB (protein tyrosine phosphatase receptor type B)
- MED28 (mediator complex subunit 28)
- BMX (BMX non-receptor tyrosine kinase)
- WAS (WASP actin nucleation promoting factor)
- PTPRK (protein tyrosine phosphatase receptor type K)
- PTPRG (protein tyrosine phosphatase receptor type G)
- FASLG (Fas ligand)
- PTPRJ (protein tyrosine phosphatase receptor type J)
- SHC1 (SHC adaptor protein 1)
- PIK3R2 (phosphoinositide-3-kinase regulatory subunit 2)
- TP53 (tumor protein p53)
- BTK (Bruton tyrosine kinase)
- PLK4 (polo like kinase 4)
- JAK1 (Janus kinase 1)
- ERBB2 (erb-b2 receptor tyrosine kinase 2)
- JAK2 (Janus kinase 2)
- PIK3R1 (phosphoinositide-3-kinase regulatory subunit 1)
- GNA12 (G protein subunit alpha 12)
- LRRK1 (leucine rich repeat kinase 1)
- PIP4K2A (phosphatidylinositol-5-phosphate 4-kinase type 2 alpha)
- LYN (LYN proto-oncogene, Src family tyrosine kinase)
- RHOA (ras homolog family member A)
- PTPN18 (protein tyrosine phosphatase non-receptor type 18)
